# increased cell population growth on arginine nitrogen source

Organism: Schizosaccharomyces pombe
Source: PomBase single-locus phenotype annotations

A vegetative cell population phenotype in which cell growth is increased relative to normal in a medium containing arginine as the nitrogen source.

Genes whose perturbation gives this phenotype (3):
- prl26 (ncRNA): prl26+ (wild_type, Overexpression, cell growth assay) PMID:34984977
- SPOM_SPNCRNA.1130 (ncRNA): SPNCRNA.1130+ (wild_type, Overexpression, cell growth assay) PMID:34984977
- SPOM_SPNCRNA.808 (ncRNA): SPNCRNA.808((-7)-150) (partial_nucleotide_deletion, Overexpression, cell growth assay) PMID:34984977

Identifier: FYPO:0009029
Synonyms: increased vegetative cell growth on arginine nitrogen source
Parent terms: is a increased vegetative cell population growth
